# wing margin

Organism: Drosophila melanogaster
Source: Alliance of Genome Resources curated wild-type expression

The border or edge of the wing. It separates the dorsal and ventral compartments.

Genes expressed here (23):
- arm (armadillo): (third instar larval stage, immunohistochemistry) PMID:17888420
- chn (charlatan): (third instar larval stage, immunohistochemistry) PMID:21762412
- ct (cut): (third instar larval stage, in situ reporter) PMID:10984440; (third instar larval stage, in situ reporter) PMID:11738826; 17 more
- Dll (Distal-less): (adult stage, in situ reporter) PMID:9303541
- dpp (decapentaplegic): (pupal stage, in situ reporter) PMID:23707261
- E(spl)malpha-BFM (Enhancer of split malpha, Bearded family member): (third instar larval stage, RNA in situ) PMID:10072784
- Fhos (Formin homology 2 domain containing): (third instar larval stage, RNA in situ) PMID:24553290; (third instar larval stage, in situ reporter) PMID:24553290
- Gr68a (Gustatory receptor 68a): (adult stage, in situ reporter) PMID:18802468
- grn (grain): (prepupal stage, RNA in situ) PMID:11044401
- Ir76b (Ionotropic receptor 76b): (adult stage, in situ reporter); (adult stage, in situ reporter) PMID:27145030
- nan (nanchung): (adult stage, in situ reporter) PMID:19874792
- nocte (no circadian temperature entrainment): (adult stage, in situ reporter) PMID:19874792
- per (period): (adult stage, in situ reporter) PMID:19874792
- ppk (pickpocket): (adult stage, in situ reporter) PMID:19249273
- ppk11 (pickpocket 11): (adult stage, in situ reporter) PMID:12848938
- ppk19 (pickpocket 19): (adult stage, in situ reporter) PMID:12848938
- rl (rolled): (third instar larval stage, immunohistochemistry) PMID:17888420
- sca (scabrous): (prepupal stage P1, in situ reporter) PMID:21868604; (third instar larval stage, in situ reporter) PMID:21868604
- sd (scalloped): (wandering third instar larval stage, immunohistochemistry) PMID:23389965
- shg (shotgun): (pupal stage P6, immunohistochemistry) PMID:17888420; (third instar larval stage, immunohistochemistry) PMID:17888420
- St2 (Sulfotransferase 2): (third instar larval stage, RNA in situ) PMID:23865965
- Sulf1 (Sulfated): (late third instar larval stage, RNA in situ) PMID:21806980
- wg (wingless): (early third instar larval stage, immunohistochemistry) PMID:19515698; (pupal stage P6, RNA in situ) PMID:20376004

Further genes annotated to more specific terms (30):
Gyc89Da, Lkr, fru, Obp19d, ppk29, js, dsx, smid, Gr22e, Eaat2, Obp57b, Poxn, pros, Tmc, E(spl)m6-BFM, E(spl)mgamma-HLH, Gr28b, sens, ppk25, Gyc89Db, sc, Obp56c, Obp19b, Psn, tx,
ppk23, dpr1, Obp56d, ato, lncRNA:sphinx

Identifier: FBbt:00005378
Parent terms: is a region of integument; part of wing
Child terms with annotated genes: triple row of wing sensilla (3); double row of wing sensilla (1); twin sensillum of margin 1 (1); wing blade ventral compartment (1); section of wing margin (30)
